Organism: Mus musculus
Source: Gene Ontology annotations
Aspect: molecular function
Evidence codes: IDA direct assay; IEA electronic annotation; ISO sequence orthology; ISS sequence or structural similarity

Genes annotated directly (2):
- Sirt1 (sirtuin 1): enables, ISS; IEA; ISO
- Sirt3 (sirtuin 3): enables, IDA (part of biological regulation; has input Acss1; directly positively regulates acetyl-CoA synthetase activity) PMID:16790548; ISS; IEA; ISO

GO term: NAD-dependent protein lysine delactylase activity
Catalysis of the reaction: H2O + N6-lactoyl-L-lysyl-[protein] + NAD = L-lysyl-[protein] + nicotinamide +2''-O-lactoyl-ADP-D-ribose, transfering a lactoyl group attached to a lysine residue in a protein to NAD.
Identifier: GO:0141208
Parent terms: is a NAD-dependent protein lysine deacetylase activity
